Disease: Abnormality of the cerebral vasculature
Species: Homo sapiens
Database: DisGeNET, all sources
UMLS: C4022001
Class: Anatomical Abnormality

Score 0.1 to 0.3 (18):
ACTA2 AIRE ABCC6 EPHB4 LMNA ENPP1 PIK3CA PROC PROS1 VHL WRN CUL7 OBSL1 MCCC1 RNF213 MCCC2 CCDC8 ANTXR1
